PIAS1 (Homo sapiens): relations recorded in curated interaction databases

PIAS1 interacts with A1BG (BIND) [PMID 15133049]; A2M (IntAct) [PMID 32814053]; ACTBL2 (BioGRID) [PMID 34537242]; ACTC1 (BioGRID) [PMID 34537242]; ACTN1 (BioGRID) [PMID 34537242]; ACTN4 (BioGRID) [PMID 34537242]; ACTR3C (BioGRID) [PMID 34537242]; ADAR (BioGRID) [PMID 34537242]; AKT1 (BioGRID) [PMID 17533377]; ALDH18A1 (BioGRID) [PMID 34537242]; ALPG (BioGRID) [PMID 34537242]; ALS2 (IntAct) [PMID 32814053]; ANXA2 (BioGRID) [PMID 34537242]; APBB2 (IntAct) [PMID 32814053]; APOE (IntAct) [PMID 31413325]; AR (BioGRID/HPRD) [PMID 10628744, 11117529, 11877418, 25552417, 31752909, 35785414]; ARID3A (IntAct) [PMID 19214191]; ASPA (IntAct) [PMID 32814053]; ATP5F1C (BioGRID) [PMID 34537242]; ATXN1 (IntAct/BioGRID) [PMID 23275563, 32814053]; ATXN10 (IntAct) [PMID 32814053]; ATXN3 (IntAct) [PMID 32814053]; ATXN7 (BioGRID) [PMID 19843541]; AXIN1 (HPRD) [PMID 12223491]; BAHCC1 (BioGRID) [PMID 34537242].
PIAS1 interacts with BARD1 (BioGRID) [PMID 22990118]; BIN1 (IntAct) [PMID 31413325]; BRCA1 (IntAct/BioGRID) [PMID 20016594, 20016603, 29656893]; BRD4 (BioGRID) [PMID 32416067]; CAPZB (BioGRID) [PMID 34537242]; CASP8 (BIND/HPRD) [PMID 15782135]; CASP8AP2 (IntAct/BioGRID) [PMID 21338522]; CBS (BioGRID) [PMID 17087506]; CBX3 (BioGRID) [PMID 34079125, 34537242]; CCNF (BioGRID) [PMID 33729478]; CCT5 (IntAct) [PMID 32814053]; CDK4 (BioGRID) [PMID 30217970]; CEBPA (BIND/BioGRID/HPRD) [PMID 15588942]; CEBPE (BIND/BioGRID/HPRD) [PMID 15588942]; CENPA (BioGRID) [PMID 34079125]; CEP250 (BioGRID) [PMID 23443559]; CHD3 (BioGRID) [PMID 27068747]; CHUK (BioGRID/HPRD) [PMID 17540171, 23032264, 30982983]; CLTA (BioGRID) [PMID 34537242]; CNOT7 (BioGRID) [PMID 30217970]; COP1 (BioGRID) [PMID 37689310]; COPA (BioGRID) [PMID 34537242]; CORO1C (BioGRID) [PMID 34537242]; CREB1 (IntAct/BioGRID) [PMID 20936779]; CREBBP (BioGRID/HPRD) [PMID 15957955, 28680062].
PIAS1 interacts with CSK (BioGRID) [PMID 31125786]; CSNK2A1 (BioGRID) [PMID 19217413]; CSRP2 (BIND/BioGRID/HPRD) [PMID 11672422]; DAXX (BioGRID) [PMID 32545337]; DBN1 (BioGRID) [PMID 34537242]; DCLRE1A (BioGRID/HPRD) [PMID 15572677]; DDA1 (BioGRID) [PMID 37689310]; DDOST (BioGRID) [PMID 34537242, 35271311]; DDX17 (BioGRID/HPRD) [PMID 15848144, 34537242]; DDX18 (BioGRID) [PMID 34537242]; DDX21 (BioGRID/HPRD) [PMID 9177271, 34537242]; DDX23 (HPRD) [PMID 15848144]; DDX3X (BioGRID) [PMID 34537242]; DDX5 (BioGRID/HPRD) [PMID 15848144, 17369852]; DHX9 (BioGRID/HPRD) [PMID 15848144, 34537242]; DMWD (IntAct) [PMID 32814053]; DNM1 (BioGRID/HPRD) [PMID 15123615]; DNMT3A (BioGRID/HPRD) [PMID 14752048, 20966256]; DNMT3B (BioGRID) [PMID 20966256]; DSG2 (BioGRID) [PMID 34537242]; DSP (BioGRID) [PMID 34537242]; DTX2 (BioGRID) [PMID 35198878]; DYNLL1 (BioGRID) [PMID 34537242]; E2F1 (BIND) [PMID 12808131]; EFTUD2 (HPRD) [PMID 15848144].
PIAS1 interacts with ELAVL1 (HPRD) [PMID 15848144]; ELAVL4 (IntAct) [PMID 32814053]; ELK3 (IntAct/BioGRID/HPRD) [PMID 15580297, 35140242]; EP300 (BioGRID) [PMID 27032383]; EPPK1 (BioGRID) [PMID 34537242]; ERCC8 (IntAct) [PMID 32814053]; ERG (IntAct/BioGRID) [PMID 35140242, 35914814]; ERP44 (IntAct/BioGRID) [PMID 26496610]; ESR1 (BIND/IntAct/DIP/BioGRID/HPRD) [PMID 11117529, 15666801, 31527615]; ESR2 (DIP/HPRD) [PMID 11117529]; FANCD2 (BioGRID) [PMID 25557546]; FANCI (BioGRID) [PMID 25557546]; FBL (BioGRID/HPRD) [PMID 15848144, 34537242]; FEV (IntAct/BioGRID) [PMID 35140242]; FHIP1B (IntAct) [PMID 34882091]; FHL3 (BioGRID) [PMID 30217970]; FHOD3 (BioGRID) [PMID 34537242]; FLI1 (BioGRID) [PMID 16148010]; FLNA (BioGRID) [PMID 34537242]; FLNB (BioGRID) [PMID 34537242]; FLNC (BioGRID) [PMID 34537242]; FMR1 (IntAct) [PMID 31413325]; FOXA1 (BioGRID) [PMID 25552417]; FRAT1 (IntAct/BioGRID) [PMID 26496610]; FSCN1 (BioGRID) [PMID 34537242].
PIAS1 interacts with FXN (IntAct) [PMID 32814053]; GANAB (BioGRID) [PMID 34537242]; GAPDH (BioGRID) [PMID 34537242]; GATA2 (IntAct/BioGRID) [PMID 35140242]; GATA4 (BioGRID/HPRD) [PMID 15337742, 35182466]; GLE1 (IntAct) [PMID 32814053]; GLUL (IntAct/BioGRID) [PMID 20936779]; GRM8 (HPRD) [PMID 16144832]; GRN (IntAct) [PMID 32814053]; GSK3B (BioGRID) [PMID 26157031]; GTF2IRD1 (IntAct/BioGRID) [PMID 26275350]; H1-10 (HPRD) [PMID 15848144]; H1-2 (HPRD) [PMID 15848144]; H1-4 (BioGRID) [PMID 34537242]; H2AC6 (BioGRID) [PMID 34537242]; H2AX (BioGRID) [PMID 34537242]; H2AZ1 (BioGRID) [PMID 34537242]; H2BC10 (BioGRID) [PMID 34079125]; H2BC11 (BioGRID) [PMID 34537242]; H2BC17 (BioGRID) [PMID 34537242]; H2BC3 (BioGRID) [PMID 34537242]; H2BC4 (BioGRID) [PMID 34079125]; H2BC6 (BioGRID) [PMID 34079125]; H2BC7 (BioGRID) [PMID 34079125]; H2BC8 (BioGRID) [PMID 34079125].
PIAS1 interacts with H3-3A (BioGRID) [PMID 34537242, 36089195]; H3-3B (BioGRID) [PMID 34537242, 36089195]; H3C1 (BioGRID) [PMID 34537242, 36089195]; H3C10 (BioGRID) [PMID 34537242, 36089195]; H3C11 (BioGRID) [PMID 34537242, 36089195]; H3C12 (BioGRID) [PMID 34537242, 36089195]; H3C13 (BioGRID) [PMID 34537242]; H3C14 (BioGRID) [PMID 34537242]; H3C15 (BioGRID) [PMID 34537242]; H3C2 (BioGRID) [PMID 34537242, 36089195]; H3C3 (BioGRID) [PMID 34537242, 36089195]; H3C4 (BioGRID) [PMID 34537242, 36089195]; H3C6 (BioGRID) [PMID 34537242, 36089195]; H3C7 (BioGRID) [PMID 34537242, 36089195]; H3C8 (BioGRID) [PMID 34537242, 36089195]; HECTD2 (BioGRID) [PMID 26157031]; HERC5 (BioGRID) [PMID 34147029]; HEXB (IntAct) [PMID 32814053]; HIC1 (BioGRID) [PMID 17283066]; HIF1A (IntAct/BioGRID) [PMID 26496610]; HMGA1 (BioGRID) [PMID 34537242]; HMGN2 (BioGRID) [PMID 34537242]; HMGN3 (BioGRID) [PMID 34537242]; HMX2 (BioGRID) [PMID 34537242]; HNF1B (IntAct/BioGRID) [PMID 35140242].
PIAS1 interacts with HNF4A (IntAct/BioGRID) [PMID 35140242]; HNRNPA1 (HPRD) [PMID 15848144]; HNRNPA2B1 (HPRD) [PMID 15848144]; HNRNPA3 (HPRD) [PMID 15848144]; HNRNPC (BioGRID/HPRD) [PMID 15848144, 34537242]; HNRNPK (BioGRID/HPRD) [PMID 15848144, 34537242]; HNRNPL (BioGRID/HPRD) [PMID 15848144, 34537242]; HNRNPR (BioGRID/HPRD) [PMID 15848144, 34537242]; HNRNPU (BioGRID/HPRD) [PMID 15848144, 34537242]; HOXD10 (IntAct) [PMID 32814053]; HP1BP3 (BioGRID) [PMID 34537242]; HSD17B10 (BioGRID) [PMID 34537242]; HSD17B4 (BioGRID) [PMID 34537242]; HSPA1A (BioGRID) [PMID 34537242]; HSPA1B (BioGRID) [PMID 34537242]; HSPA5 (BioGRID) [PMID 34537242]; HSPA7 (BioGRID) [PMID 34537242]; HSPA8 (BioGRID) [PMID 34537242, 35271311]; HSPB1 (IntAct) [PMID 32814053]; HTRA2 (IntAct) [PMID 32814053]; HTRA4 (IntAct/BioGRID) [PMID 31470122]; HTT (IntAct/BioGRID) [PMID 23275563, 32814053, 34951052]; ID1 (IntAct/BioGRID) [PMID 26496610]; IFI44L (HPRD) [PMID 15848144]; IKZF5 (BioGRID) [PMID 30217970].
PIAS1 interacts with INA (BioGRID) [PMID 34537242]; IQGAP1 (BioGRID) [PMID 34537242]; JUN (BioGRID/HPRD) [PMID 11867732]; JUP (BioGRID) [PMID 34537242]; KHDRBS1 (IntAct) [PMID 31413325]; KIF1B (IntAct) [PMID 32814053]; KLC1 (IntAct/BioGRID) [PMID 26496610]; KLF3 (BioGRID) [PMID 30217970]; KRBOX5 (BioGRID) [PMID 34537242]; KRT10 (BioGRID) [PMID 34537242]; KRT14 (BioGRID) [PMID 34537242]; KRT16 (BioGRID) [PMID 34537242]; KRT6A (BioGRID) [PMID 34537242]; KRT80 (BioGRID) [PMID 34537242]; L3MBTL2 (BioGRID) [PMID 24369422]; LASP1 (BioGRID) [PMID 34537242]; LIMA1 (BioGRID) [PMID 34537242]; LMNA (IntAct/BioGRID) [PMID 32814053, 34537242]; LMNB1 (BioGRID) [PMID 34079125, 34537242]; LMO7 (BioGRID) [PMID 34537242]; LRRFIP2 (BioGRID) [PMID 34537242]; LSM3 (BioGRID) [PMID 30217970]; MACROH2A1 (BioGRID) [PMID 34537242]; MAML1 (BioGRID) [PMID 20203086]; MAP7 (BioGRID) [PMID 34537242].
PIAS1 interacts with MATR3 (BioGRID) [PMID 34537242]; MAX (BIND) [PMID 12808131]; MBD1 (IntAct/BioGRID/HPRD) [PMID 17066076, 19074829]; MBTPS1 (BioGRID) [PMID 34537242]; MCM7 (BioGRID) [PMID 34537242]; MDC1 (BioGRID) [PMID 22661230]; MDH2 (BioGRID) [PMID 34537242]; MDM2 (BioGRID/HPRD) [PMID 12393906, 31752909]; MECP2 (IntAct) [PMID 32814053]; MITF (BioGRID) [PMID 16029420]; MKI67 (HPRD) [PMID 15848144]; MORC3 (IntAct) [PMID 35914814]; MSX1 (HPRD) [PMID 16600910]; MX1 (BioGRID) [PMID 11716541, 25447205]; MYB (IntAct/BioGRID) [PMID 21338522, 27032383]; MYC (BIND) [PMID 12808131]; MYH10 (BioGRID) [PMID 34537242]; MYH9 (BioGRID) [PMID 34537242]; MYL12A (BioGRID) [PMID 34537242]; MYL6 (BioGRID) [PMID 34537242]; NCL (BioGRID/HPRD) [PMID 15848144, 34537242]; NCOA3 (BioGRID) [PMID 22283414]; NCOR1 (BioGRID) [PMID 16421255]; NDUFV2 (IntAct) [PMID 32814053]; NEDD8 (IntAct) [PMID 18274552].
PIAS1 interacts with NES (BioGRID) [PMID 34537242]; NF2 (IntAct) [PMID 32814053]; NFATC1 (BioGRID) [PMID 19218564]; NIN (HPRD) [PMID 16154161]; NOLC1 (BioGRID/HPRD) [PMID 15848144, 34537242]; NONO (BioGRID/HPRD) [PMID 15848144, 34537242]; NOP2 (HPRD) [PMID 15848144]; NOS3 (IntAct) [PMID 32814053]; NPM1 (HPRD) [PMID 15848144]; NR0B2 (BioGRID) [PMID 27485016]; NR1H2 (BioGRID) [PMID 22969086, 27485016]; NR1H3 (BioGRID) [PMID 22969086]; NR2F2 (HPRD) [PMID 15666827]; NR3C1 (BioGRID) [PMID 31182584]; NR3C2 (HPRD) [PMID 14500761]; NR4A1 (BioGRID) [PMID 28622293]; NR5A1 (HPRD) [PMID 15192080]; NRIP1 (IntAct) [PMID 35914814]; NUP93 (BioGRID) [PMID 34537242]; NXF1 (BioGRID) [PMID 29395067]; OR2C1 (BioGRID) [PMID 34537242]; OST4 (BioGRID) [PMID 35271311]; PARP1 (BioGRID/HPRD) [PMID 15848144, 34079125, 34537242]; PASK (IntAct) [PMID 21418524]; PAX9 (IntAct/BioGRID) [PMID 35140242].
PIAS1 interacts with PAXIP1 (BioGRID) [PMID 22990118]; PCBP1 (BioGRID) [PMID 34537242]; PCMT1 (BioGRID) [PMID 34537242]; PCNA (BioGRID) [PMID 32900933]; PDIA3 (BioGRID) [PMID 34537242]; PDIA6 (BioGRID) [PMID 34537242]; PEX1 (IntAct) [PMID 32814053]; PEX7 (IntAct) [PMID 32814053]; PGR (IntAct/DIP/HPRD) [PMID 11117529, 17053081]; PHB2 (BioGRID) [PMID 34537242]; PHYH (IntAct) [PMID 32814053]; PIAS2 (IntAct/BioGRID/HPRD) [PMID 11877418, 25241761]; PIAS4 (HPRD) [PMID 11877418]; PIM1 (BioGRID) [PMID 28620180]; PKP3 (BioGRID) [PMID 34537242]; PLAG1 (BioGRID) [PMID 15208321]; PLEC (BioGRID) [PMID 34537242]; PLS3 (BioGRID) [PMID 34537242]; PML (BioGRID) [PMID 22406621, 34795231]; POLH (BioGRID) [PMID 32350109]; POLK (IntAct/BioGRID) [PMID 26496610]; PPARG (BioGRID) [PMID 16127449]; PPARGC1A (BioGRID) [PMID 22969086]; PPARGC1B (BioGRID) [PMID 22969086]; PPIA (BioGRID) [PMID 34537242].
PIAS1 interacts with PPP1CA (IntAct/BioGRID) [PMID 22321011]; PPP1CC (BioGRID) [PMID 23080069]; PPT1 (IntAct) [PMID 32814053]; PRDM1 (IntAct/BioGRID) [PMID 22555612]; PRG2 (BioGRID) [PMID 34537242]; PRKCG (IntAct) [PMID 32814053]; PRKDC (HPRD) [PMID 15848144]; PRPF40A (IntAct/BioGRID/HPRD) [PMID 15231748]; PRPF8 (HPRD) [PMID 15848144]; PRPH (IntAct) [PMID 32814053]; PSME3 (BioGRID) [PMID 21445096, 36706181]; PTK2 (IntAct/BioGRID/HPRD) [PMID 14500712, 25241761]; PTPN1 (IntAct/HPRD) [PMID 17159996]; PTPRM (BioGRID) [PMID 34537242]; PTPRO (BioGRID) [PMID 34537242]; PVALB (BioGRID) [PMID 34537242]; QKI (BioGRID) [PMID 30217970]; RAD51 (BioGRID) [PMID 24046452, 35061896]; RAD54L2 (BioGRID) [PMID 19692572]; RBBP6 (IntAct/BioGRID) [PMID 18230642, 18624398]; RBM14 (BioGRID) [PMID 34537242]; RDX (BioGRID) [PMID 34537242]; RELA (HPRD) [PMID 15657437]; RHOB (BioGRID) [PMID 30297842]; RNF4 (BioGRID) [PMID 29180619].
PIAS1 interacts with RPA2 (BioGRID) [PMID 26253534]; RPL14 (BioGRID) [PMID 34537242]; RPL15 (BioGRID) [PMID 34537242]; RPL17 (BioGRID) [PMID 34537242]; RPL21 (BioGRID) [PMID 34537242]; RPL22 (BioGRID) [PMID 34537242]; RPL23 (BioGRID) [PMID 34537242]; RPL23A (BioGRID) [PMID 34537242]; RPL27 (BioGRID) [PMID 34537242]; RPL29 (BioGRID) [PMID 34537242]; RPL3 (BioGRID) [PMID 34537242]; RPL35 (BioGRID) [PMID 34537242]; RPL38 (BioGRID) [PMID 34537242]; RPL6 (BioGRID) [PMID 34537242]; RPL7A (BioGRID) [PMID 34537242]; RPS11 (BioGRID) [PMID 34537242]; RPS14 (BioGRID) [PMID 34537242]; RPS15 (BioGRID) [PMID 34537242]; RPS16 (BioGRID) [PMID 34537242]; RPS18 (BioGRID) [PMID 34537242]; RPS2 (BioGRID) [PMID 34537242]; RPS20 (BioGRID) [PMID 34537242]; RPS25 (BioGRID) [PMID 34537242]; RPS3 (BioGRID) [PMID 34537242]; RPS3A (BioGRID) [PMID 34537242].
PIAS1 interacts with RPS4X (BioGRID) [PMID 34537242]; RPS5 (BioGRID) [PMID 34537242]; RPS7 (BioGRID) [PMID 34537242]; RPSA (BioGRID) [PMID 34537242]; SAFB (BioGRID) [PMID 21527249]; SALL1 (BioGRID) [PMID 34795231]; SATB1 (IntAct/BioGRID) [PMID 18408014, 20351170]; SATB2 (HPRD) [PMID 14701874]; SEM1 (BioGRID) [PMID 24515614]; SERBP1 (BioGRID/HPRD) [PMID 16679534]; SETX (IntAct/BioGRID) [PMID 24244371]; SF3B1 (HPRD) [PMID 15848144]; SF3B3 (HPRD) [PMID 15848144]; SFN (BioGRID) [PMID 34537242]; SFPQ (BioGRID/HPRD) [PMID 15848144, 34537242]; SFXN1 (BioGRID) [PMID 34537242]; SGTA (BioGRID) [PMID 21988832]; SIAH1 (BioGRID) [PMID 17533377, 27485016]; SIAH2 (BioGRID) [PMID 17533377, 27485016]; SIRT6 (BioGRID) [PMID 23240041]; SKIL (IntAct/BioGRID/HPRD) [PMID 15231748]; SLC25A5 (BioGRID) [PMID 34537242]; SLX4 (BioGRID) [PMID 34187905, 37071664]; SMAD1 (IntAct/BioGRID/HPRD) [PMID 15231748]; SMAD4 (IntAct/BioGRID/HPRD) [PMID 15028714, 15231748, 21988832].
PIAS1 interacts with SMAD7 (IntAct/BioGRID/HPRD) [PMID 15231748]; SMN1 (IntAct) [PMID 32814053]; SMN2 (IntAct) [PMID 32814053]; SNAI2 (BioGRID) [PMID 30612578]; SNCA (IntAct) [PMID 32814053]; SNCB (IntAct) [PMID 32814053]; SNIP1 (IntAct/BioGRID/HPRD) [PMID 15231748, 27703003]; SNRNP200 (HPRD) [PMID 15848144]; SNRPA1 (HPRD) [PMID 15848144]; SNRPGP15 (BioGRID) [PMID 34537242]; SNU13 (BioGRID) [PMID 34537242]; SOX2 (IntAct/BioGRID) [PMID 23667531, 35140242]; SOX6 (IntAct/BioGRID) [PMID 35140242]; SP3 (BioGRID/HPRD) [PMID 12356736]; SPOP (IntAct/BioGRID) [PMID 21988832, 28805822]; SPRED1 (IntAct) [PMID 32814053]; SPTAN1 (BioGRID) [PMID 34537242]; SPTBN1 (BioGRID) [PMID 34537242]; SPTLC1 (IntAct) [PMID 32814053]; SREBF2 (IntAct/BioGRID) [PMID 20936779]; SRRM2 (BioGRID) [PMID 34537242]; SRSF1 (BioGRID/HPRD) [PMID 15848144, 20805487, 34537242]; SRSF10 (BioGRID) [PMID 34537242]; SSBP1 (BioGRID) [PMID 34537242]; STAB2 (BioGRID) [PMID 14701874].
PIAS1 interacts with STAT1 (BIND/IntAct/BioGRID/HPRD) [PMID 9724754, 10805787, 11257227, 12171910, 17371985, 18566411 and 1 more]; STT3B (BioGRID) [PMID 35271311]; SUFU (HPRD) [PMID 14611647]; SUMO1 (BIND/IntAct/BioGRID/HPRD) [PMID 11583632, 14609633, 16524884, 18806873, 19217413, 22578841 and 2 more]; SUMO1P1 (IntAct/BioGRID) [PMID 27107012]; SUMO2 (BioGRID) [PMID 16524884, 18806873, 19217413, 19394292, 22578841]; SUMO3 (IntAct/BioGRID) [PMID 16524884, 35914814]; TAF1 (BIND) [PMID 12808131]; TAGLN2 (BioGRID) [PMID 34537242]; TBP (HPRD) [PMID 16522640]; TCOF1 (HPRD) [PMID 15848144]; TCP1 (BioGRID) [PMID 34537242]; TDP1 (IntAct) [PMID 32814053]; TERF2 (IntAct/BioGRID) [PMID 26450775]; TERF2IP (BioGRID) [PMID 34187905]; TEX11 (BioGRID) [PMID 30217970]; TFAP2A (IntAct) [PMID 24835590]; TFCP2 (BioGRID) [PMID 36706181]; TLE3 (BioGRID) [PMID 37689310]; TLX1 (IntAct/BioGRID) [PMID 35140242]; TLX2 (IntAct/BioGRID) [PMID 35140242]; TOP1 (BioGRID/HPRD) [PMID 15848144, 34537242]; TOP2A (HPRD) [PMID 15848144]; TP53 (BIND/IntAct/BioGRID/HPRD) [PMID 10380882, 11583632, 11867732, 15133049, 20805487, 25241761 and 1 more]; TP53BP1 (IntAct) [PMID 29656893].
PIAS1 interacts with TP73 (BioGRID/HPRD) [PMID 15572666]; TPI1 (BioGRID) [PMID 34537242]; TPM3 (BioGRID) [PMID 34537242]; TRIM27 (BioGRID) [PMID 15907835]; TRIM35 (IntAct/BioGRID) [PMID 28514442]; TRIM5 (BioGRID) [PMID 25880753]; TRIM55 (BioGRID) [PMID 18157088]; TRIM63 (BioGRID) [PMID 18157088]; TSG101 (BioGRID) [PMID 30217970]; TTN (BioGRID) [PMID 34537242]; UBC (BioGRID) [PMID 34537242]; UBE2I (BIND/IntAct/BioGRID/HPRD) [PMID 11583632, 11867732, 12177000, 12356736, 14609633, 15561718 and 11 more]; UBE2L3 (BioGRID) [PMID 29643511]; UQCRC1 (BioGRID) [PMID 34537242]; USH2A (BioGRID) [PMID 34537242]; VPS16 (IntAct/BioGRID) [PMID 26496610]; WFS1 (IntAct) [PMID 32814053]; YARS1 (IntAct) [PMID 32814053]; YWHAG (BioGRID) [PMID 34537242]; YWHAZ (BioGRID) [PMID 21988832]; ZBED1 (BioGRID) [PMID 27068747]; ZBTB7C (BioGRID) [PMID 28571744]; ZMIZ2 (BioGRID) [PMID 20159969]; ZMYM2 (BioGRID) [PMID 32891193]; ZMYND11 (BioGRID) [PMID 19766626].
PIAS1 interacts with ZNF451 (BioGRID) [PMID 18656483]; ZNF76 (BioGRID/HPRD) [PMID 15280358].
PIAS1 is in a complex with SUMO1 (CORUM) [PMID 24174529]; UBE2I (CORUM) [PMID 24174529].